patterned macular dystrophy 1
Homo sapiens, Alliance of Genome Resources disease annotations

A patterned macular dystrophy characterized by bilateral accumulation of pigmented or yellowish material at the level of the retinal pigment epithelium in lesions that resemble the wings of a butterfly that has material basis in heterozygous mutation in the PRPH2 gene on chromosome 6p21.

Identifier: DOID:0060866
Synonyms: butterfly-shaped pigmentary maculary dystrophy 1; MDPT1
Parent terms: is a patterned macular dystrophy
Evidence codes: IAGP association of genotype and phenotype; IEA electronic annotation

Associated genes (1):
- PRPH2 (peripherin 2): implicated via orthology, IEA based on Prph2 (Mmu) | implicated, IAGP
